chitin localization
Candida albicans SC5314, Gene Ontology annotations

A process in which chitin is transported to, or maintained in, a specific location.

Identifier: GO:0006033
Synonyms: chitin localisation; establishment and maintenance of chitin localization
Parent terms: is a polysaccharide localization
Aspect: biological process
Evidence codes: IMP mutant phenotype

Genes annotated directly (2):
- CDC11 (septin): acts upstream of or within, IMP PMID:12181342
- CDC10 (septin): acts upstream of or within, IMP PMID:12181342
